Transcription factor: POU2F1 (POU class 2 homeobox 1)
Species: Homo sapiens
Database: ChEA3 tissue library, all tissues
Content: genes co-expressed with the factor in samples of this tissue

Co-expressed genes (300):
CECR2, SALL2, ZNF462, TET1, CHD7, TRIM71, STRBP, SEMA6A, LIN28A, LRRN1, PSIP1, JARID2, QSER1, CBX5, SMARCC1, NASP, ZNF8, USP49, NLN, DNMT3A, IGF2BP1, ZIC5, MAGI1, ZNF714, VASH2,
LIN28B, ANKRD34B, VANGL2, MTF2, TCF7L1, ACVR2B, FZD3, IGF2BP3, PHIP, TNRC6A, HDAC2, PHC1, TRIM24, MDN1, ARID1A, SOX2, RCOR2, ZNF826P, VRTN, ZNF121, USP42, AUTS2, RP11-382A20.3, SEPHS1, MEX3A,
CCDC14, RNFT2, USP44, ARID3B, ATXN3, ATAD5, RIF1, UBXN7, YLPM1, GJC1, DPPA4, DRAXIN, MYH10, L1TD1, PDE9A, GULP1, SRGAP3, SRRM1, ZFP42, RP11-111M22.2, RSF1, TCERG1, FLVCR1, KLHL23, ZBTB8B,
SFPQ, LRP6, ZNF431, HIP1, ABI2, DNMT3B, IL17RD, TNKS, ARL10, SLC7A3, TERF1, UBN2, SBF2, NLGN4X, ZNF850, HMGB3, ZNF532, ADAMTSL3, MSANTD3-TMEFF1, ZNF445, ZNF814, AFDN, KIAA1328, FAT3, RPAIN,
ZBTB37, ZNF551, JADE1, HOOK3, TFDP2, SLC16A1, CBX2, KNOP1, ZNF423, MYEF2, ZNF281, CA14, INTU, AFG2A, ARID1B, PUM1, CD24, CEP97, ZNF100, PLEKHG4B, RBM28, MTA3, FRAS1, CLDN16, CENPH,
IREB2, TUBB2B, PLEKHA5, NANOG, CBX1, PIK3C2A, LRIG2, SINHCAF, HNRNPA1, TYRO3, ATF7IP, SALL1, GREB1L, KMT2A, MBTD1, KIAA1958, ZBTB20, XRCC2, FNBP1L, RPAP2, SCAI, S100PBP, PRR14L, USP8, ZNF738,
CHD1, ATRX, U2SURP, SALL4, CHD6, ZC3H8, NINL, G2E3, CHEK1, HHLA1, CRMP1, TNRC6C, XPO1, CNMD, NR6A1, ZIC2, HELLS, DLG3, FANCD2, IGDCC3, SIN3A, MSI2, CDC25A, SYNE2, RBM25,
NUCKS1, NIPBL, LINC02210, SMC3, N4BP2, FZD7, SBK1, MGA, PCM1, ATAD2B, GOLGA2P10, PRKDC, GLB1L3, AASS, C13orf42, CSRP2, OTX2, ADGRL2, ZNF587, E2F5, KDM5B, ZNF300, NKTR, JMJD1C, RASEF,
IPO5, ABHD12B, ZNF704, XRCC5, ITSN1, DCLK1, ZNF678, FBXO22, MMS22L, SLC16A10, GTF2IP1, CDKL5, NPM1P27, SSB, FSIP2, ZNF793, KPNA5, ZNF397, RBMX, ZNF813, WNK3, PLCH1, ZNF519, ALMS1, SNRPD1,
ZNF891, KIAA1143, ENAH, GTF2H2, ZBTB8A, RP11-124L9.2, SUZ12P1, ZNF721, GPC2, H3-3A, EPHA1, CACHD1, TAOK1, BMPR1A, SDK2, HNRNPDL, SOX1, POLR3G, CTBP2, RP11-240B13.2, SLC25A39P1, MCF2L2, PRTG, TRIML2, ZNF326,
MSH2, ZC3H13, MAPKAPK5, CHD8, ANKRD18CP, ZMYM4, RBPMS2, SHPRH, ICE2, TEX10, NKAIN1, ELAVL4, CCDC150, SDR16C6P, ZNF608, KMT2E, ASB3, ESF1, GLDC, HNRNPA1P54, CXADR, MINAR2, NOL9, PTMA, ZNF20,
SHISA9, RSKR, ZSCAN10, APELA, PCYT1B, CLSPN, UBR5, CENPV, ZNF618, GPLD1, SALL3, ZNF26, CFDP1, GPC4, POU5F1B, ZNF675, ZNF264, PIAS2, POU5F1, AFF2, INPP5F, G3BP1, PSMG4, UBE3A, CCAR1
